# Rna polymerase-associated factor 1 complex - testis-specific variant (PAF1C-T)

Organism: Drosophila melanogaster
Source: FlyBase gene groups

Members (5):
- CG9899 (uncharacterized protein)
- CG12674 (uncharacterized protein)
- CG3909 (uncharacterized protein)
- CG6220 (uncharacterized protein)
- CG10887 (uncharacterized protein)

Identifier: FBgg0002094
Parent terms: subgroup of Transcription elongation factor complexes (TEFC)
